Organism: Homo sapiens
Source: ChIP-Atlas target genes
Method: ChIP-seq peaks within 1 kb of the transcription start site, averaged over public experiments; at most 1,000 genes are listed

Genes ranked by mean peak score (11):
MTRNR2L2, MTRNR2L8, RGPD2, RGPD1, MTRNR2L9, PGK1, MTRNR2L10, TMSB4Y, MTRNR2L1, SNX16, FLCN

Factor: RBM26 (RNA binding motif protein 26)
